Transcription factor: SOX3 (SRY-box transcription factor 3)
Species: Homo sapiens
Database: ChEA3 tissue library, adipose
Content: genes co-expressed with the factor in samples of this tissue

Co-expressed genes (300):
RP11-146P2.1, OR7E161P, RAX, H1-8, REXO1L6P, OR4D10, TGM7, CTB-23I7.3, RP4-592A1.2, OR5D17P, RPL5P14, OR1B1, RP11-597K23.1, NBPF21P, OR5P4P, OR7E109P, ATP5PDP1, GS1-257G1.1, AC009310.1, POM121L8P, MTND4P5, RP1-253B10.1, RP1-272E8.2, RP11-583F24.3, FANCD2OS,
VSX2, AC003958.6, IGHV3-16, CNN2P7, CH17-296N19.1, OR2J4P, OR6R1P, SLC29A4P1, OR2L6P, NLRP5, IGLV3-16, RPL5P28, CSNK1A1P3, OR7E23P, OR2B2, OR4C13, OR10S1, PRAMEF10, FETUB, EIF4A1P8, DNAJA1P4, RP11-385J1.3, RP11-440D17.2, GAPDHP56, CCT6P4,
PRAMEF18, RP11-6B19.3, RP11-167P22.5, AC104978.1, MTCO3P24, SPDYE21, HMGN1P6, AC093698.4, MTND6P19, OR8B4, RPL17P17, RP11-572H4.1, OLIG3, MMD2, MTATP6P3, KRT128P, KIR3DP1, KRT90P, WBP1LP4, MAGEA13P, MTND2P23, CTD-2535P7.2, FAM231B, RP11-690C23.4, RP11-497J7.4,
SUN5, MSMP, OR2G1P, AC006499.1, RP11-112L18.1, OR9G9, RP11-554D14.1, RP11-692E14.1, PSMC1P7, OR4E1, LRIT2, USP17L8, PMCHL2, MTND2P9, NPM1P28, RP11-536C10.13, MTATP6P4, NPBWR2, OR7D4, VN1R33P, CST9, NLRP2, POTEH, PKIB, LHX8,
RP4-717M23.2, AC130464.1, CNTN5, HNRNPA1P37, SULT1E1, MTCO3P4, CRYGB, OR4K17, AC012493.1, MAB21L2, TRBV16, PIGUP1, LINC03040, OR5E1P, DLX1, PRSS29P, RBM46, PI15, TSPO2, MTATP6P24, LRRC52, CDHR1, PCDHA2, DUX4L16, RP11-1K3.1,
PRR23A, OR51F3P, S100A5, MOGAT2, ST8SIA3, PRAMEF25, HNRNPA1P1, MTCO3P43, GS1-600G8.4, PCDHGB6, PNPLA1, PCYT1B, ECEL1P2, CTD-2015B23.2, PCDHA12, AC109344.1, AHCYP5, HNRNPABP1, PCDHGB1, OR14C36, KRT16P1, CAPNS1P1, PCDHB2, PEBP4, RP11-266I3.1,
NYX, CH507-236L23.2, CH507-338C24.2, MEF2B, ZSCAN1, MSX2, PLCH1, CTA-369K23.1, OR56A1, NDST4, RP11-551G24.2, BMP10, COL4A5, AC026369.1, AC009060.1, EDNRA, WFIKKN2, SLC2A12, DEFB108D, ENTPD2, PRNT, RP11-325K19.3, AMH, TGFB2, RAD51AP2,
USP17L23, RP11-126O22.11, DLX2, CYP26C1, RP1-172B20.6, MAGEB2, ZNF402P, AC016629.7, RP11-483E23.2, SOWAHB, IRGC, RP11-432M8.2, RP11-281P11.1, PDYN, CEBPE, FRZB, OR9I2P, AC008427.2, GOLGA8IP, RP11-745K9.2, OR5BN1P, KRTAP19-4, BCAR1P1, SLC22A11, LCE3C,
OR5D2P, CMBL, OR5M8, RP11-1396O13.13, SEPTIN14P1, OR51B8P, OR8C1P, MAGEB18, GAPDHP20, THEM7P, RP3-407E4.2, OR1L4, NR1I3, SLC32A1, MTND6P15, RP6-60B16.1, MTCYBP13, C4B, MTND2P15, TP53INP2, AC111200.2, CCDC190, AC000362.1, RP11-140K17.2, RP3-416J7.1,
KCNK12, COL27A1, GLYATL1P4, CCER1, TRMT112P1, MTCO1P52, OR10T1P, OR4B2P, AE000661.36, AP000344.4, RP11-810F22.1, RP11-368M16.6, KLRG2, RP11-433A19.2, RP11-72M10.2, AP000350.8, KCTD9P4, HTR4, WLS, CLEC4M, OR7E122P, OR7A11P, IGFBP2, RP11-304C16.3, LAMTOR3P1,
CLUHP8, RP11-102M11.1, AC108479.2, GTF2F2P1, RP11-344N17.6, ZAR1, OR5K1, RP11-536C10.14, OR2E1P, GPR62, MPL, ZRSR2P1, OR4N1P, LARP1BP3, PPIAP30, SLC44A5, OR10A2, EXTL3, OR6C6, AL023875.1, TRAV11, TRIM67, RP11-74M13.6, PGBD4P4, FRMD7,
PAPLN, OR7E5P, WASF1P1, PLEKHH1, C1QBPP1, GU182343.1, KLF5, CASQ2, RP11-56P9.10, RP11-707M1.9, RP11-205M3.1, NDUFA5P5, RP11-56P9.8, RP4-801G22.2, RP11-819M15.1, TEX47, IARS2P1, NXPH4, IFNA8, MTND6P20, KCNH6, MTND3P6, OR4A44P, SUN3, OGDHL
